# GTPase activating protein binding

Organism: Homo sapiens
Source: Gene Ontology annotations
Aspect: molecular function
Evidence codes: IBA biological aspect of ancestor; IDA direct assay; IEA electronic annotation; IMP mutant phenotype; IPI physical interaction; ISS sequence or structural similarity

Binding to a GTPase activating protein.

Genes annotated directly (12):
- ARHGAP35 (Rho GTPase activating protein 35): enables, IEA
- CDH1 (cadherin 1): enables, IPI with TBC1D2 PMID:20116244
- FMNL1 (formin like 1): enables, IDA PMID:21148482; IEA
- FMNL3 (formin like 3): enables, ISS; IEA
- GAPVD1 (GTPase activating protein and VPS9 domains 1): enables, IMP PMID:16410077; IEA
- NKIRAS1 (NFKB inhibitor interacting Ras like 1): enables, IBA; IEA
- NKIRAS2 (NFKB inhibitor interacting Ras like 2): enables, IBA; IEA
- PIN1 (peptidylprolyl cis/trans isomerase, NIMA-interacting 1): enables, IPI with ARHGAP8 PMID:20179103
- PLCD1 (phospholipase C delta 1): enables, IPI with ARHGAP6 PMID:18434237
- PLXNB1 (plexin B1): enables, ISS; IEA
- RGS14 (regulator of G protein signaling 14): enables, IEA
- TUBB (tubulin beta class I): enables, IEA

Identifier: GO:0032794
Synonyms: GAP binding
Parent terms: is a protein binding
